GO term: interleukin-6 binding
Species: Sus scrofa
Database: Gene Ontology annotations
Description: Binding to interleukin-6.
Identifier: GO:0019981
Synonyms: IL-6 binding
Parent terms: is a growth factor binding; is a cytokine binding
Aspect: molecular function
Evidence codes: IBA biological aspect of ancestor; IEA electronic annotation

Genes annotated directly (2):
- IL6ST (interleukin 6 cytokine family signal transducer): contributes to, IBA; IEA
- IL6R (interleukin 6 receptor): enables, IBA
